Organism: Mus musculus
Source: Rat Genome Database disease ontology annotations
Evidence codes: IEP expression pattern; ISO sequence orthology

Genes annotated directly (12):
- Ngf (nerve growth factor): ISO PMID:22683802
- Bdnf (brain derived neurotrophic factor): IEP PMID:16141791; ISO PMID:22683802
- Mmp9 (matrix metallopeptidase 9): ISO PMID:10430840
- Bche (butyrylcholinesterase): ISO PMID:21303225
- Trem1 (triggering receptor expressed on myeloid cells 1): disease progression, ISO PMID:16786330
- Ntrk2 (neurotrophic tyrosine kinase, receptor, type 2): IEP PMID:16141791
- Cd46 (CD46 antigen, complement regulatory protein): ISO PMID:16948860
- Parp1 (poly (ADP-ribose) polymerase family, member 1): susceptibility, ISO PMID:21651918
- Chi3l1 (chitinase 3 like 1): severity, ISO PMID:11986266
- Crp (C-reactive protein, pentraxin-related): ISO PMID:6122844
- S100b (S100 protein, beta polypeptide, neural): ISO PMID:15105355
- Ache (acetylcholinesterase): ISO PMID:21303225

Further genes annotated to more specific terms (30):
Nod2, Tlr4, Mmp13, Atm, Lgals9, Rela, Camp, Ido1, Cysltr2, Tlr9, Il4ra, Cysltr1, Irak4, Cxcl1, Serping1, Cfp, Lgals3, Il6, Mmp2, Marco, Adam17, C9, Mir146, Slc11a1, Tlr7,
Poldip2, Aqp4, Fcgr3, Tnf, Tlr2

Disease: bacterial meningitis
A meningitis that has material basis in a bacterial infection.
Identifier: DOID:9470
Synonyms: bacterial meningitides
Parent terms: is a Central Nervous System Bacterial Infections; is a meningitis
Child terms with annotated genes: meningococcal meningitis (10); haemophilus meningitis (1); streptococcal meningitis (2); Pneumococcal Meningitis (23); Escherichia Coli Meningitis (3); Meningeal Tuberculosis (2)
